Organism: Homo sapiens
Source: ChEA3 tissue library, ovary
Content: genes co-expressed with the factor in samples of this tissue

Co-expressed genes (300):
PCDHGA5, MARVELD3, HPCA, CHGB, MAP1LC3A, ABC13-47656900H15.1, ABCD4, TMEM106A, UBE2SP1, LEF1, TIPE3, SHKBP1, RP11-571F15.2, C22orf46P, RP4-718P11.1, RGR, GALNT16, KRI1, STK36, PRPF19P1, KRTAP20-4, ZP3, PLEKHG2, ENGASE, CTD-2410N18.5,
TEN1-CDK3, CYP4F29P, SFSWAP, NGB, FAM90A6P, RP11-252A24.2, TMCO4, SAMD10, EFS, HAUS6P3, IRS4, C11orf87, THPO, CTD-2116N17.1, NPM1P2, MTCYBP13, AC004980.9, DNAJA1P4, PCP2, ANK1, HCG22, MISO1, SDCBPP3, VENTXP7, NOS2P2,
KRTAP6-3, OR7E125P, CTB-152G17.5, GAPDHS, RP11-274B21.1, AL008723.1, RP11-566K19.5, GTF2IP14, MSL3, TSKS, OAZ3, GBX1, PIEZO1P2, OR13C6P, FGFR3, RP11-404K5.2, BCLAF1P1, OR51R1P, COTL1P2, MAGEA10, MOV10, PCDH12, KRT18P5, STON1-GTF2A1L, ICE2P1,
AC005105.2, YWHAZP7, RP11-736I10.2, CTD-2509G16.3, MED15P8, AC020915.2, RP11-438O11.1, CHCHD2P8, AC092638.2, CICP16, RP11-498M14.1, RARRES2P6, CHTF8P1, RP11-457D20.2, SDHCP1, RPS15AP6, NFKBID, ADAM5, TPCN1, MYL12AP1, UBOX5, TSGA13, LLNLR-271C9.1, VENTX, AC109344.1,
RP5-859M6.1, NCKAP5, RP11-20P5.2, MED15P5, RP3-486I3.4, NAT10, PRND, RP11-228M15.1, GLRX3P2, GNPATP, ANGEL1, IGHV7-56, C21orf58, FBXW8, RBM6, OR2S1P, PRB1, TOB2P1, RP11-333E13.4, HSP90B2P, ANP32BP3, UBE2L5, LYPLA1P3, ZNF428, GTF2IP1,
LSM3P5, AACS, CCDC9, SNX18P4, ATP5MC2P4, ABCB10P3, AL121578.7, CNDP1, IZUMO1, SPATA46, GVQW1, RPS20P21, RP11-552F3.12, RP11-561N12.1, ZNF579, UBE2D3P3, TCAM1P, BRD3OS, CICP13, SF3A3P2, RPS2P35, RP3-461F17.2, RP11-325E14.2, EPS15P1, RP11-498E11.2,
ARHGAP1, SETBP1, NPHS1, AC110299.5, SRRM1P3, RP11-551L14.4, TP53AIP1, RP5-916O11.3, DOK1, RP11-510I6.2, RP11-81B10.2, EPHA10, TULP1, SYNGAP1, RP11-477L16.2, OR52E7P, AP000687.1, RPS12P28, ZKSCAN7P1, PAICSP4, PYROXD2, RP11-419C19.3, RP11-375N9.2, C16orf90, SDHCP2,
CACNB1, RP11-438J1.1, RPL7P42, ATF4P1, ATF4P2, AGGF1P8, RP11-367E12.4, RP11-11M20.2, RP11-209M4.1, IFT140, PNPLA4, VN1R78P, RPL23AP52, EFCAB9, SGF29, SPACA9, AC012454.4, RP11-9E13.4, DEF6, CTC-260E6.12, RP11-22C11.1, AC097721.1, PAX1, AP3S2, TFDP2,
RP11-750I4.2, KRT18P61, HSFY1, ZBTB8B, IGHV5-78, MKNK2, MVB12B, NXPH4, RP5-1166A24.1, INPP5K, RP11-428O23.1, RP11-281O15.2, CTD-3107M8.2, NPM1P10, SLC26A10P, HSPD1P6, HMGB4, RP11-574F21.3, MAFK, RPL18AP16, SP7, NPM1P27, RNASE7, RP13-279N23.2, PHOX2B,
POLR3D, AC010980.2, ARRDC5, RP11-178C3.6, HAUS5, RP11-323A7.1, SYT17, GLCCI1, FAM131A, KRT18P26, SP5, THEM5, SS18L1, ACCS, RP11-489M13.1, NLGN4Y, SSPOP, CFAP52, ST13P3, ATP5F1AP3, ZFYVE21, PHF1, PRSS50, ANXA2P2, VDAC1P2,
TRIM45, TAF5L, LTBP3, RP11-69M1.4, ZNF285BP, OXER1, LTB4R, CIC, RPS3P7, CSTL1, LTBP2, FYB2, RUNDC1, RP11-805F19.4, RP11-114H24.4, KCTD7, ZMYND12, GABRA1, C19orf44, CTD-2007N20.1, SDR42E1, RP11-603J24.7, LDOC1, IFT43, C20orf144,
PRICKLE4, CDC20B, WFDC1, CTD-3092A11.3, AC107982.4, FXNP2, TMED10P1, GP1BB, AL358852.1, RP11-1275J23.3, SIGLEC16, AC000095.12, RP11-793I11.1, SLC2A5, IGHV3-42, SMCO4, RP13-93L13.2, CPLX3, SH3PXD2A, OR1AA1P, RPS6KL1, MTCO3P12, WASH6P, RP5-1092L12.2, OSTCP2

Transcription factor: ZNF76 (zinc finger protein 76)
